BRD1 (bromodomain containing 1)
Homo sapiens, ChIP-Atlas target genes

Method: ChIP-seq peaks within 1 kb of the transcription start site, averaged over public experiments; at most 1,000 genes are listed

Genes ranked by mean peak score (1000):
MTRNR2L2, MTRNR2L8, RGPD2, RGPD1, SERBP1, RBPMS, SMC4, IFT80, SINHCAF, HSPA5, YWHAQ, HIF1A, EEF1A1, MCL1, AASS, EIF4A2, SLC38A1, SRSF2, FLOT1, TRA2B, SLC38A2, SYNCRIP, HSPD1, HNRNPA0, WEE1,
G3BP2, TRIB1, HMGN1, KCMF1, SPRY2, RMI1, HNRNPK, TRIM71, EIF3E, CDC50A, SLTM, RPS7, PODXL, ATP5F1B, TEX10, DPPA4, CLIC4, HMGA1, PCBP1, PSPC1, LARP1, RPLP1, MAP4K5, LUC7L3, G3BP1,
CPSF6, CCND2, SRSF11, H4C15, H4C14, SMARCA5, AGO2, H3-3A, SCRIB, GPR176, PMAIP1, ARF6, PABPC1, RPL13, TDP2, ACOT13, TRA2A, NAA16, MTRF1, RBM12B, ZCCHC3, MYL12A, RCC1, HSPA8, CREBZF,
RAP1B, ARGLU1, SPATS2L, KHDRBS1, DPP7, THAP5, DNAJB9, SNX5, MGME1, ZFAND5, HP1BP3, ID1, CD24, PPP1R15B, MSL2, PSMD14, SREBF2, AMD1, CDKN1B, EP300, ZBTB37, SENP6, HELLS, CSNK1A1, AKIRIN2,
CRKL, RPS27A, CLHC1, ZIC2, MTRNR2L9, SLC25A40, DBF4, SOX2, DYNLT2B, RSL24D1, RPS26, WWP1, EIF4G2, RYBP, SLC25A3, HNRNPF, OCIAD1, HMGCR, UGP2, FLNB, PTPN4, PABPC4, H4C9, BAZ1B, TOP2B,
WRNIP1, LMNB1, GLUL, ARPP19, DYRK1A, CTBP2, RBM5, CNIH1, NDUFV2, CCT8, RPL14, YWHAE, GADD45A, EED, L1TD1, TENT2, TAF1D, BKGD, PPM1B, MRPL44, USP1, RPS29, CNBP, SLC5A3, RAP2B,
PSMG1, MRPS6, SNX2, SMC3, CHD2, SMARCD2, KIF5B, TRIM25, MRFAP1, SCD, CTSC, SMURF2, MTDH, H3-3B, ABHD17B, SQLE, FBXO11, ELK3, CBX5, CKS2, RPL21, FGF2, MRS2, MFSD11, RAB3IP,
PALS2, TGIF1, EEF2, USO1, ITM2B, CHORDC1, NFKBIZ, HEXB, SET, KBTBD3, BRD2, AASDHPPT, DZIP3, CIP2A, RPL37, SUZ12, REST, HNRNPM, CNOT2, RAD21, FRAS1, SPATA1, GNG5, WDFY2, SYPL1,
TPT1, PTGES3, PLAG1, CHCHD7, TNFRSF10B, SUPT16H, MTAP, DEK, CHMP1B, B4GALT6, SLC4A7, ACTN4, SEC63, GULP1, FAM227B, DTWD1, TSC22D1, STK17A, PGAM1, DDX19B, AARS1, ZNF121, YTHDC1, PAK2, RIPK2,
PHLDA1, CEBPZ, PRSS22, H1-2, LDHA, HSP90AB1, RPL28, GDI2, C1orf21, MAML1, ADCY2, SOX4, ZNF326, NSMAF, FIP1L1, TMX1, RBBP4, PBLD, HNRNPH3, ECT2, CENPV, ABL1, ATL1, FLVCR1, SMARCA4,
CALM2, MTRNR2L10, CD274, SOWAHC, SEPTIN10, BUB3, RBM12, MAP3K20, CPNE1, PIP4P2, ARSJ, PNN, MMADHC, ITPR2, USP6NL, FDFT1, EXOSC9, ZNF800, UBE2D3, SUMO2, RBM26, PTK2, ZNFX1, YBX1, TRIM27,
EIF2S2, CEBPB, ZNF738, POLR3G, MBLAC2, HMGB1, RUSC2, RRS1, RPS2, LDHB, ETS1, STEAP2, ARID2, PTPN1, RPL35, RPL27A, ARPC5L, JUN, SRSF1, TOP1, RPL8, NCOA5, ACSL3, PJA2, CRYM,
SETD2, PIM1, ATP2A2, IGF2BP1, HNRNPC, HNRNPA3, ECHDC1, SND1, ARHGEF28, PPP1R35, NAB1, RBM7, HNRNPA1, FBXO5, C11orf71, WTAP, SOD2, GOLPH3, DNAJB6, MKRN1, TNPO3, LRIG1, SEC61B, PSMA2, MRPL32,
ALG2, PROSER1, NHLRC3, LAMB1, IVNS1ABP, FOS, RSRP1, RAB14, PTBP1, KANSL2, ITSN1, GSN, ATP5F1A, UPP1, SPRY4, SELENOT, PBX3, MARK3, HIBADH, FAM169A, CGGBP1, C3orf38, ZNF638, FNTA, FBXW11,
AEBP2, SETD5, RPL7A, MED22, KDM2A, TSTD2, NFE2L2, NCBP1, GPBP1L1, SCAND1, RPL5, NCAPG, AZIN1, ATP5F1E, AHCYL2, TIPARP, RPL30, ROCK1, SNTB2, GPBP1, WASL, SKI, BPNT2, SERP1, SAP18,
NKIRAS1, HM13, EIF2A, ATP5MF-PTCD1, ATP5MF, ZNF670, SEC11A, RPS3A, FNBP4, SREK1IP1, RPS6, PHACTR2, NSUN6, FBXW5, CWC27, C8G, ARL5B, PAPOLA, DIP2C, TMEM70, NONO, EGLN1, DDTL, DDT, SOCS5,
CLTA, TMEM245, RPL15, NFXL1, DMTF1, BMPR1A, SAP30, HNRNPD, DYNLL1, GARS1, SRSF4, PPP4R3A, HERC4, MAD2L1, ACYP2, TMPO, NT5C3A, CSKMT, C11orf98, ADAM10, ZYX, WAPL, RPL22, RPL10A, RESF1,
FAM131B, ASAP2, ZFP36L2, EXOSC6, DDIT3, CELF1, RPL31, GPATCH8, CAND1, TMEM64, MARCHF7, ZBED11, RPL36AL, RAC1, PTP4A1, PRDX1, MGAT2, ADO, TCF12, SEPTIN2, PPP4R3B, HDLBP, TBC1D31, SNX25, OSER1,
ARHGAP5, ADAR, TOMM20, PRPF39, HINT1, STRIP2, MAPK1, YES1, PHC2, INTS8, UAP1, STRAP, SSR3, SRPK1, SMAD2, RPL12, LRSAM1, BRIX1, TANK, SLC25A32, RACK1, DCAF13, CADPS, SMC6, GEN1,
ERO1A, RBPJ, PDE7A, STK38L, RPS14, RERE, ANO6, FEM1C, ZMYND19, QSOX2, H1-4, ERBIN, C21orf91, ZNF138, CBX3, MCUB, CREB3L2, CHMP5, BAG1, ZDHHC20, TNPO1, RPS20, PHF23, ZNF143, RPS19,
MPC2, MARS2, DUSP6, DCAF6, ZNF770, SAE1, PTPN9, PICALM, PAK1IP1, C6orf52, RPL24, C8orf76, VPS13A, IRF2BP2, FAM120A, SLC1A5, SEC22B, IPO7, CGAS, CACYBP, WDR74, UCP2, SERF2, PSME4, LUC7L2,
ANKS6, UBA2, PHC1, INTS2, HSP90B1, H1-10, ELOA, PIP5K1A, NPDC1, ITGB1, RBM4, PXT1, KLHL7, KCTD20, CRLS1, PSMA1, DIDO1, CD46, ZBED5, PCNX4, ZNF398, TMSB10, TIA1, AGBL3, ZNF675,
IARS1, WAC, IMPA1, CREM, CCT5, ATPSCKMT, ZNF207, ZC3HAV1, SULT6B1, NAPRT, KIF23, EZR, ENDOG, CEBPZOS, RPL17-C18orf32, RPL17, PTMS, OSBPL2, CLK1, YY1AP1, UBE2K, UBB, DNAJC21, DAP3, ZNF253,
UFSP1, RAD23B, NOCT, KDM1A, RNF149, HNRNPU, CAPRIN1, BZW1, ANGEL2, TTC9C, SF3B1, HNRNPUL2, CLCC1, SLC25A21, RBM25, PAXBP1, FEM1B, SACK1G, PKM, OAZ1, NECTIN3, KCNK1, HNRNPA2B1, ADIPOR2, ZNF649,
PPP4C, UBE2J1, HEXIM2, HDDC2, ATAD2, ANP32E, SURF6, PRRC2C, MAT2A, HMGA2, TXNL1, DNMT3B, TP53RK, PHLDA3, MTA2, MIS18BP1, EFR3A, EDEM1, KHDC4, C1QBP, DYRK3, SETX, EIF4A1, DR1, SKIL,
NAP1L4, FAM91A1, DUSP7, DSG2, BICD1, RTN4, RRAS2, RPL13A, CDC27, WDR27, USP37, UGT8, SRSF7, FNIP1, CNOT9, CBLB, C6orf120, E2F7, THUMPD2, SIRT1, CCNC, UBE2H, SLC25A36, BTF3, TRMT2A,
RPL22L1, RANBP1, GRSF1, STT3B, SPRY1, PLAA, MRPS26, IFT74, H4C11, FBXO22, CASP3, PUM1, ATP1B3, PYURF, PPP1R9B, PIGY, MNAT1, HERC3, GEM, UAP1L1, TPM1, RNF19A, RAB30, AKAP13, USP34,
UBR3, DYNC1H1, COMMD1, CCT4, CCNT2, BCL2L1, TRPS1, TKT, TERF1, SPIN1, SMNDC1, MED17, MATR3, MAPK6, JAK1, SATB1, NOP2, IER5, DHX9, XRN1, SLC3A2, RBBP6, LRRC58, ERRFI1, DCBLD2,
YWHAB, VCL, THOC3, TDRD3, GIGYF1, FZD6, TIGD5, RNF146, IER5L, H4C5, EEF1D, DNAJC25-GNG10, DNAJC25, ZWILCH, RPL4, RPL36, FBXO30, ZMPSTE24, NUCLEOLIN, MED13L, H2BC9, COX18, PLEKHG3, SKA2, RPSA,
MAP4K3, NTSR1, KTN1, INTS11, GOLM1, CPTP, ADGRA3, WDHD1, TCP1, SOCS4, PA2G4, ODC1, MRPL18, LSM14A, SCLT1, PHRF1, FKBP5, C4orf33, PPP1R8, NUP188, GTF3C6, FERMT2, DOLK, UBE2L3, TMEM68,
TICRR, TGS1, ANTXR2, TRIM11, IFRD1, EXOSC4, ANAPC11, ALYREF, PPP2R5A, GRPEL1, ENO1, DTD2, SNX16, RPAIN, RNF145, RASA3, OSBPL1A, NUP88, MEMO1, INTS7, DTL, DIPK2A, SELENOF, PAICS, MSH2,
SLC71A1, JARID2, HS2ST1, FGFR1, TRAF7, SYK, PAM16, OSTC, NIPBL, EIF4EBP2, FASTKD4, SLC9B2, SACK1D, SRP14, OGFR, IER3, HOXA7, ELOB, TSPYL1, SLC35E4, PTDSS1, MTERF3, H2AC19, H2AC18, DSE,
CYC1, CDCP1, AGPAT2, ZFYVE16, CUL3, CDC42BPA, ATR, ARHGEF11, AHCTF1, RAPGEF6, PTP4A2, PGP, NUDT4, MYC, MRPL21, IGHMBP2, DPYSL3, CCDC6, BRD4, BLOC1S4, SRRT, RBMX, PHGDH, KIN, ATP5F1C,
UBE2D2, TOR4A, CDCA4, ZFC3H1, THAP2, PSMD3, MKLN1, ELL2, MTSS2, KLHL11, IL17RD, FXR1, ERCC6L2, ADNP, RAI14, ZNF718, UPF1, PLXDC2, LIMD1, DYNC2I2, CBFB, C9orf85, BAG2, OPN3, FOXK1,
CHML, YY1, WNK1, UBE2Q2, PTBP3, PIK3R3, COX5A, GAPDH, BAZ2B, AGAP3, TAF2, RNF168, RABEP1, SRSF10, SC5D, RAF1, MEIS2, ITPRID2, VPS54, HIGD1A, HADH, DDAH1, ANKRD10, SPSB1, NAA25,
JPT1, ESRP2, CCDC85B, PDCD7, HPCAL1, ZNF84, TIMM23, PLEKHF2, BORCS5, ZNF639, UBAC1, TXLNA, SUV39H2, RSBN1L, HSPA4, ENAH, CBR4, YWHAG, WDFY1, EEIG1, DDI2, CITED2, WDR5, RPS8, MYH9,
CD47, ZC3H12C, RPL7, ROBO1, RNF139, PRRC2B, JMJD1C, AP1S2, SLC35B3, NCBP2AS2, NCBP2, MAP1LC3B, KLF6, HIPK1, FBXO31, FAM120AOS, ARL5A, ZDHHC3, UBALD1, RPS10-NUDT3, RPS10, NBPF1, MARCHF6, FAM193A, EXOSC7,
ADRM1, UGDH, RRM2, TMEM41A, SCAF11, POLR2M, EIF4A3, CHAF1A, PURB, LONP1, EIF4G1, CATSPERD, ARHGEF5, ZNF148, ZDHHC5, SCLY, PARK7, LPIN1, GPT2, SLC52A2, RAB5A, OSGIN2, FBXL6, EFHB, DAPK1,
COMMD5, XPO1, VPS26C, PPP1CB, ZNF217, ZBTB34, SAFB2, SAFB, PSAT1, IMP3, C2orf69, ASNS, TLK1, SUPT3H, SLMAP, PI4K2A, DEPDC1, ADGRL2, ZNF280D, YAF2, UQCRQ, UBQLN1, TBCC, H2BC18, GDF9,
CEP85, BICRAL, SAPCD2, SALL1, RSL1D1, RAB6A, PCMTD1, GTF3C4, DDX31, BRD3, ANKRD46, ADCK5, UBP1, TNFAIP8, SUPT20H, SNW1, RASAL2, PCM1, NT5C2, FAM133B, BTG1, ANAPC5, TNFRSF10D, RBCK1, KPNA4
